Phenotype: resistance to chemicals: decreased (tridemorph)
Species: Candida albicans SC5314
Database: Candida Genome Database phenotype annotations
Parent terms: is a resistance to chemicals: decreased

Genes whose perturbation gives this phenotype (2):
- ERG24 (delta(14)-sterol reductase): null, homozygous diploid, classical genetics PMID:26231054
- ERG6 (sterol 24-C-methyltransferase): null, homozygous diploid, classical genetics PMID:38764175
